Organism: Homo sapiens
Source: ChEA3 tissue library, lymphatic
Content: genes co-expressed with the factor in samples of this tissue

Co-expressed genes (300):
KRT19, SERPINB4, HS6ST3, BPIFA1, IGFL1P1, LYPD2, GJB3, PI3, MUC4, SERPINB3, CIMIP1, TSPAN1, S100A2, ERBB2, CAPN13, GRB7, SERPINB5, LYZL1, PLA2G3, PLEKHS1, SLPI, SCEL, CEACAM6, FOXR1, CEACAM7,
HOXB9, APOL1, SCGB1A1, CEACAM5, AQP5, UPK2, WFDC2, RAB25, MYO5B, FTH1P5, PGAP3, GPRC5A, PPP1R1B, BASP1P1, ABCA12, PGLYRP4, LCN2, CXCL17, KLF5, SMIM22, BCL2L1, KRT4, MIEN1, PDZK1IP1, A2ML1,
CPA6, GMNC, TRIM29, KLHDC7B, NUS1P2, RSPO4, LYPD3, PROM1, SH3RF2, AC006262.11, SLC44A4, DNM1P34, SLC6A14, RP11-191A15.1, CYP2S1, MUC16, KRT12, GJB5, REM1, PCDHA11, PRSS22, AOC1, CLDN10, PRR15, AC098592.7,
TMPRSS4, RARRES1, PCDHAC1, NHS, AGR3, RAPGEFL1, VTCN1, LRP2, CDC50B, RP3-389A20.5, GPR20, GCNT3, MUC1, PCDHB8, PAK6, MUC20, CTAGE3P, PCDHAC2, PTPRU, LAMB3, ST6GALNAC1, FGFR2, PIGR, EPS8L1, CTB-95D12.1,
SERPINB11, HM13, RP11-48O20.5, RP11-312A15.1, STARD3, KRT23, PLS1, CLIC6, CRHR1, FGFBP1, CTD-2571E19.3, AC069513.1, OR11L1, PERP, DUOXA1, CP, HDAC1P1, FAM3B, ATP7B, RP11-424M22.1, MSLN, HDAC1P2, PIK3R3, PCDHB6, SPINT1,
KLK5, SIX1, ELF3, FAT2, ARHGAP32, B3GNT3, RP11-507K12.1, PPL, ABCA13, CDH12, EPCAM, C1orf226, RP11-306K13.1, SLCO1B7, GCNT1P3, KRT8P9, MCIDAS, ATP6V0A4, ACKR2, SH2D4A, EPHB3, RSPH1, KRT80, RP5-926E3.1, SALL4P7,
STK35, GGT6, PROM2, SGPP2, ZNF750, RCC2P6, ST14, CMYA5, MISP, PCDH20, FUT3, NLRP2, GNAS, AC135999.2, GRHL3, XDH, NCCRP1, SULT2B1, ZNF280A, L1CAM, ATP2A2, FER1L6, IFI27, SLC9A2, RP11-428P16.2,
MTCO1P12, ATP6V1B1, PGLYRP3, CFTR, PCP4L1, TFAP2C, SIX4, KLK8, HR, VGLL1, CALB1, AC005033.6, COL11A2, WNT7B, NHSL3, S100A14, CSTB, SIX2, TNNC1, YBX1P7, KCTD14, DDR1, ALDH3B2, AGR2, ADGRF1,
RP11-303G3.9, DMKN, PRAME, RP11-129G17.2, TACSTD2, CDH16, GAPDHP49, ZNRF3, SLC34A2, SLC5A1, SFN, SUSD2, SLC52A3, LHFPL7, MALL, KRTAP3-3, KRT18, CD24, PRDM6, C6orf118, SLITRK6, RP11-81M19.3, PCDHGC4, C6orf132, NPTXR,
MTUS1, ENPP3, CYP4Z1, PPP1R14C, MYH14, INAVA, ERMP1, SLC25A47P1, MED6P1, FTH1, C19orf33, PHACTR3, NXPH4, AC021876.4, CLDN1, APOL2, TMEM97P2, LRATD1, RP11-63A23.2, EYA2, RP11-343B22.2, FOXG1, NATP, PCDH1, B4GALT5,
NCEH1, C1QL2, SERTAD4, MTCO2P12, ATP2C1, TFG, RP11-539E17.3, MARK2P12, TMPRSS13, TRIM51EP, HAPLN1, TNFRSF21, KIAA1671, RP11-719K4.3, NECTIN4, PTPN13, CTD-2114J12.1, WDR45B, FTH1P16, PDIA3, PIGT, HID1, PDE3A, EPB41L1, ABLIM1,
DTX4, SACK1H, ELOCP21, CMAHP, CRYGC, KPNA7, CH17-13I23.2, GAREM1, LDLR, RP11-136C24.1, KRTAP3-2, DEFB4A, SLC4A11, GAL3ST2, WWC1, LAD1, AHCYL1, HS6ST2, HYOU1, BPIFB1, EVPL, CLINT1, PGCKA1, RAET1L, GLUL

Transcription factor: DLX3 (distal-less homeobox 3)
